Organism: Gallus gallus
Source: Gene Ontology annotations
Aspect: biological process
Evidence codes: IBA biological aspect of ancestor; IEA electronic annotation

Genes annotated directly (4):
- ERLEC1 (endoplasmic reticulum lectin 1): involved in, IBA
- KDELR2: involved in, IEA; IBA
- KDELR3: involved in, IEA; IBA
- RER1: involved in, IBA

GO term: protein retention in ER lumen
The retention in the endoplasmic reticulum (ER) lumen of soluble resident proteins. Sorting receptors retrieve proteins with ER localization signals, such as KDEL and HDEL sequences or some transmembrane domains, that have escaped to the cis-Golgi network and return them to the ER. Abnormally folded proteins and unassembled subunits are also selectively retained in the ER.
Identifier: GO:0006621
Parent terms: is a maintenance of protein localization in endoplasmic reticulum
